Organism: Homo sapiens
Source: Harmonizome dataset DisGeNET Gene-Disease Associations
Set type: disease
Association: gene-disease associations curated from genetic association studies
Measurement: genetic association by data aggregation from genome-wide association and other genetic association studies

Genes (17):
AKT1, FGFR3, GPC3, LEFTY2, MYOG, NOTCH3, PIK3CA, PIK3CB, PIK3CD, PIK3CG, PITX2, PTEN, SELE, SELP, THBD, TSC1, TSC2

Gene set: Proteus Syndrome
OMIM mapping confirmed by DO. [SN]. (Human Disease Ontology, DOID_13482)
Link: https://www.disgenet.org/browser/0/1/0/C0085261
